Compounds and their targets, DGIdb
Organism: Homo sapiens

IVACAFTOR: SLC26A9 (PharmGKB); CFTR (activator, positive modulator; ChEMBL, FDA, GuideToPharmacology, TTD, TdgClinicalTrial)
COMPOUND 5K [PMID: 23528296]: SLC27A1 (inhibitor; GuideToPharmacology)
COMPOUND 1L [PMID: 16644217]: SLC27A4 (inhibitor; GuideToPharmacology)
COMPOUND 48 [PMID: 25815140]: SLC28A2 (inhibitor; GuideToPharmacology)
COMPOUND 16 [PMID: 19097778]: SLC28A3 (inhibitor; GuideToPharmacology)
[3H]NITROBENZYLMERCAPTOPURINE RIBONUCLEOSIDE: SLC29A1 (GuideToPharmacology)
NBTGR: SLC29A1 (inhibitor; GuideToPharmacology)
DRAFLAZINE: SLC29A1 (inhibitor; GuideToPharmacology)
KF24345: SLC29A1 (inhibitor; GuideToPharmacology)
THIOCTIC ACID: SLC2A1 (DTC)
IL-7: SLC2A1 (NCI); VIP (NCI)
COMPOUND 30 [PMID: 22468970]: SLC2A1 (modulator; GuideToPharmacology)
OMAPATRILAT: SLC2A4 (NCI)
SORBITOL: SLC2A4 (NCI); F8 (NCI); GFAP (NCI)
ALPHA-ADRENERGIC ANTAGONIST: SLC2A4 (NCI); GCG (NCI); PRL (NCI)
L6: SLC2A4 (NCI); MYOD1 (NCI)
DS-1150b: SLC2A4 (TTD)
ANHYDROUS ZINC ACETATE: SLC30A8 (PharmGKB)
insulin recombinant: SLC30A8 (PharmGKB); SCNN1B (PharmGKB); G6PD (PharmGKB)
[14C]ACETYLCOA: SLC33A1 (GuideToPharmacology)
US8592431, 185: SLC33A1 (TTD)
US8592431, 181: SLC33A1 (TTD)
US8592431, 457: SLC33A1 (TTD)
COMPOUND 15 [PMID: 35034442]: SLC34A2 (inhibitor; GuideToPharmacology)
INDOLE-3-PROPIONIC ACID: SLC36A1 (inhibitor; GuideToPharmacology)
α-METHYL-D,L-TRYPTOPHAN: SLC36A2 (inhibitor; GuideToPharmacology); SLC6A14 (inhibitor; GuideToPharmacology)
SGN LIV1A: SLC39A6 (TTD)
IGN523: SLC3A2 (antibody; GuideToPharmacology, TTD)
Ferroportin mab: SLC40A1 (TTD)
LY2928057: SLC40A1 (antibody; GuideToPharmacology, TTD)
[3H]N5-METHYLFOLATE: SLC46A1 (GuideToPharmacology)
[3H]PEMETREXED: SLC46A1 (GuideToPharmacology)
PREMETREXED: SLC46A1 (TTD); PDF (TTD)
Amidine compound 1: SLC52A1 (TTD)
Amidine compound 4: SLC52A1 (TTD)
Benzothiazine-carboxamide compound 3: SLC52A1 (TTD)
Piperazine urea derivative 3: SLC52A1 (TTD)
PMID26936077-Compound-13: SLC52A1 (TTD)
Amidine compound 2: SLC52A1 (TTD)
Amidine compound 5: SLC52A1 (TTD)
